A-type (transient outward) potassium channel activity
Caenorhabditis elegans, Gene Ontology annotations

Enables the transmembrane transfer of a potassium ion by an outwardly-rectifying voltage-gated channel that produces a transient outward current upon a step change in membrane potential.

Identifier: GO:0005250
Parent terms: is a outward rectifier potassium channel activity
Aspect: molecular function
Evidence codes: IBA biological aspect of ancestor; IEA electronic annotation

Genes annotated directly (1):
- shl-1 (BTB domain-containing protein): enables, IBA; IEA
